fungal-type cell wall organization
Candida albicans SC5314, Gene Ontology annotations

A process that is carried out at the cellular level which results in the assembly, arrangement of constituent parts, or disassembly of the fungal-type cell wall.

Identifier: GO:0031505
Parent terms: is a cell wall organization; is a fungal-type cell wall organization or biogenesis
Child terms with annotated genes: fungal-type cell wall disassembly (4); fungal-type cell wall assembly (7)
Aspect: biological process
Evidence codes: IBA biological aspect of ancestor; IDA direct assay; IEA electronic annotation; IGI genetic interaction; IMP mutant phenotype; ISS sequence or structural similarity

Genes annotated directly (105):
- ABG1 (Abg1p): acts upstream of or within, IMP PMID:15947201
- ACE2 (DNA-binding transcription factor): acts upstream of or within, IMP PMID:15255906
- ADA2 (chromatin-binding transcription regulator): acts upstream of or within, IMP PMID:16552442
- APM4 (Apm4p): acts upstream of or within, IMP PMID:30890602
- ARP2 (actin-related protein 2): acts upstream of or within, IMP PMID:20141603
- BGL2 (glucan 1,3-beta-glucosidase): acts upstream of or within, IMP PMID:9043114
- CAS4 (Cas4p): acts upstream of or within, IMP PMID:18843050
- CAS5 (Cas5p): acts upstream of or within, IMP PMID:28894103; IMP PMID:16552442; IEA
- CBK1 (serine/threonine protein kinase): acts upstream of or within, IMP PMID:11889116; IMP PMID:18843050
- CDC10 (septin): acts upstream of or within, IMP PMID:16858141
- CEK1 (mitogen-activated serine/threonine-protein kinase): acts upstream of or within, IMP PMID:16467475
- CHT3 (Cht3p): acts upstream of or within, IMP PMID:40980016
- CMK1 (protein kinase): acts upstream of or within, IMP PMID:24661877
- CMK2 (calmodulin-dependent protein kinase): acts upstream of or within, IMP PMID:24661877
- CMP1 (calcineurin catalytic subunit A): acts upstream of or within, IMP PMID:12753189 | involved in, IBA
- CPH1 (homeodomain family transcription factor): acts upstream of or within, IMP PMID:16467475
- CRH11 (transglycosylase): acts upstream of or within, IMP PMID:17074760 | involved in, IBA
- CRH12 (Crh12p): acts upstream of or within, IMP PMID:17074760 | involved in, IBA
- CST20 (mitogen-activated protein kinase kinase kinase kinase): acts upstream of or within, IMP PMID:16467475
- CWP419: acts upstream of or within, IMP PMID:36121853
- CWT1 (Cwt1p): acts upstream of or within, IMP PMID:13129622; IMP PMID:19908200
- DCK1 (guanine nucleotide exchange factor DCK1): acts upstream of or within, IMP PMID:20444104
- DFG5 (putative mannan endo-1,6-alpha-mannosidase): acts upstream of or within, IMP PMID:18765290
- ECM25 (Ecm25p): acts upstream of or within, IMP PMID:18368314
- ECM33 (Ecm33p): acts upstream of or within, IMP PMID:15470113; IMP PMID:16400176; IMP PMID:18546157
- ENT2: acts upstream of or within, IMP PMID:34585966
- ERI1: acts upstream of or within, IMP PMID:39119676
- FGR41 (Fgr41p): acts upstream of or within, IMP PMID:36121853
- GCN5 (histone acetyltransferase): acts upstream of or within, IMP PMID:25656079
- GPI14: acts upstream of or within, IMP PMID:27337589
- GSC1 (1,3-beta-glucan synthase): acts upstream of or within, IMP PMID:18180350
- HAC1 (transcription factor): acts upstream of or within, IMP PMID:18602013
- HOG1 (mitogen-activated protein kinase): acts upstream of or within, IMP PMID:15817773; IMP PMID:16467475
- HST7 (mitogen-activated protein kinase kinase): acts upstream of or within, IMP PMID:16467475
- HWP1 (adhesin factor HWP1): acts upstream of or within, IMP PMID:18765290
- HYM1 (Hym1p): acts upstream of or within, IMP PMID:18843050
- INP51 (phosphoinositide 5-phosphatase): acts upstream of or within, IMP PMID:18957583
- IRS4 (Irs4p): acts upstream of or within, IMP PMID:16151204
- KER1: acts upstream of or within, IMP PMID:15289560
- KIC1 (putative serine/threonine protein kinase): acts upstream of or within, IMP PMID:18843050
- KRE1 (Kre1p): acts upstream of or within, IEA
- KRE5 (Kre5p): acts upstream of or within, IMP PMID:16652171
- KRE6 (beta-glucan synthesis-associated protein): acts upstream of or within, IMP PMID:39636210; IMP PMID:9079924 | involved in, IBA
- LMO1 (Lmo1p): acts upstream of or within, IMP PMID:20444104
- MID1 (Mid1p): acts upstream of or within, IMP PMID:18765290
- MKC1 (mitogen-activated serine/threonine-protein kinase): acts upstream of or within, IGI with SGD:S000001072 PMID:7891715; IMP PMID:9493378
- MNN9 (mannosyltransferase complex subunit): acts upstream of or within, IMP PMID:10672182
- MNT1 (alpha-1,2-mannosyltransferase KTR1): acts upstream of or within, IGI with CGD:CAL0000069 PMID:15519997
- MNT2 (alpha-1,2-mannosyltransferase KRE2): acts upstream of or within, IGI with CGD:CAL0000071 PMID:15519997
- MOB2 (Mob2p): acts upstream of or within, IMP PMID:18843050
- MSB2 (Msb2p): acts upstream of or within, IMP PMID:19542310 | involved in, IBA
- MYO5 (myosin 5): acts upstream of or within, IMP PMID:12455956
- PBS2 (mitogen-activated protein kinase kinase): acts upstream of or within, IMP PMID:15817773
- PDE2 (3',5'-cyclic-nucleotide phosphodiesterase): acts upstream of or within, IMP PMID:15789349
- PFY1 (profilin): acts upstream of or within, IMP PMID:39992147
- PGA1 (Pga1p): acts upstream of or within, IMP PMID:20406396; IEA
- PGA13 (Pga13p): acts upstream of or within, IMP PMID:22343036
- PGA26 (Pga26p): acts upstream of or within, IMP PMID:21439008
- PGA31 (Pga31p): acts upstream of or within, IMP PMID:18765290
- PGA4 (1,3-beta-glucanosyltransferase): acts upstream of or within, IMP PMID:18765290 | involved in, IBA
- PGA59 (Pga59p): acts upstream of or within, IDA PMID:19383685; IGI with CGD:CAL0004255 PMID:19383685; IMP PMID:19383685
- PGA62 (Pga62p): acts upstream of or within, IMP PMID:19383685; IMP PMID:18765290; IDA PMID:19383685; IGI with CGD:CAL0004257 PMID:19383685
- PHR1 (Phr1p): acts upstream of or within, IDA PMID:21601645; IMP PMID:10559174; IMP PMID:7823929; IMP PMID:18765290 | involved in, IBA
- PHR2 (1,3-beta-glucanosyltransferase): acts upstream of or within, IMP PMID:10559174; IMP PMID:16652171 | involved in, IBA
- PIR1 (beta-1,3-glucan linked protein): acts upstream of or within, IMP PMID:15470096 | involved in, IBA
- PIR32 (Pir32p): acts upstream of or within, IMP PMID:22391823 | involved in, IBA
- PKC1 (protein kinase C): acts upstream of or within, IMP PMID:15302826; IMP PMID:8813761
- PMI1 (mannose-6-phosphate isomerase): acts upstream of or within, IMP PMID:7785330
- PMR1 (Ca(2+)/Mn(2+)-transporting P-type ATPase): acts upstream of or within, IMP PMID:15843378; IEA
- PMT1 (dolichyl-phosphate-mannose-protein mannosyltransferase): acts upstream of or within, IMP PMID:9694829; IMP PMID:10672182; IMP PMID:15659169
- PMT4 (dolichyl-phosphate-mannose-protein mannosyltransferase): acts upstream of or within, IMP PMID:15659169
- RAC1 (Rho family GTPase): acts upstream of or within, IMP PMID:20444104
- RBT1 (adhesin RBT1): acts upstream of or within, IMP PMID:18765290
- RCA1 (Rca1p): acts upstream of or within, IMP PMID:22253597
- RCK2 (serine/threonine protein kinase): acts upstream of or within, IMP PMID:20402792
- RHB1 (putative GTPase): acts upstream of or within, IMP PMID:19095072
- RHD3 (Rhd3p): acts upstream of or within, IMP PMID:20533408
- RLM1 (Rlm1p): acts upstream of or within, IMP PMID:16552442
- RVS161 (amphiphysin-like protein): acts upstream of or within, IMP PMID:19596778
- RVS167 (amphiphysin): acts upstream of or within, IMP PMID:19596778
- SAP10 (aspartyl protease SAP10): acts upstream of or within, IMP PMID:21097664 | involved in, IBA
- SAP9 (aspartyl protease): acts upstream of or within, IMP PMID:21097664; IGI with SGD:S000004110 PMID:16087741; ISS PMID:16087741 | involved in, IBA
- SEC20 (Sec20p): acts upstream of or within, IMP PMID:11114899
- SIM1 (SUN family protein): acts upstream of or within, IGI with CGD:CAL0000399 PMID:18001349 | involved in, IBA
- SKN1 (Skn1p): acts upstream of or within, IMP PMID:39636210 | involved in, IBA
- SKN2 (Skn2p): acts upstream of or within, IMP PMID:39636210 | involved in, IBA
- SMF11: acts upstream of or within, IMP PMID:41059713
- SMF12 (divalent metal ion transporter): acts upstream of or within, IMP PMID:41059713
- SNF7 (ESCRT-III subunit protein): acts upstream of or within, IMP PMID:17005841
- SOG2 (Sog2p): acts upstream of or within, IMP PMID:18843050
- SPF1 (ion-transporting P-type ATPase): acts upstream of or within, IMP PMID:23731904
- SSK1 (mitogen-activated protein kinase kinase kinase): acts upstream of or within, IMP PMID:14555484
- SSN8 (cyclin-dependent protein serine/threonine kinase regulator): acts upstream of or within, IMP PMID:16652171
- SSR1 (Ssr1p): acts upstream of or within, IMP PMID:12904553; IMP PMID:18765290
- SSU81 (osmosensor): acts upstream of or within, IMP PMID:19542310; IMP PMID:16287872
- SUN41 (putative glucosidase): acts upstream of or within, IGI with CGD:CAL0001642 PMID:18001349 | involved in, IBA
- SUR7 (Sur7p): acts upstream of or within, IMP PMID:21115741; IMP PMID:18799621; IMP PMID:20433738 | involved in, IBA
- TPK1 (cAMP-dependent protein kinase catalytic subunit TPK1): acts upstream of or within, IMP PMID:22882910
- TSA1 (thioredoxin peroxidase): acts upstream of or within, IGI with CGD:CAF0007120 PMID:16102003; IMP PMID:16102003
- TSA1B (Tsa1bp): acts upstream of or within, IGI with CGD:CAL0005458 PMID:16102003
- URA3 (orotidine-5'-phosphate decarboxylase): acts upstream of or within, IMP PMID:39115319
- UTR2 (Utr2p): acts upstream of or within, IMP PMID:15042589; IMP PMID:17074760 | involved in, IBA
- VAN1 (Van1p): acts upstream of or within, IEA
- VPS28 (ESCRT-I subunit protein): acts upstream of or within, IMP PMID:17005841
- XOG1 (glucan 1,3-beta-glucosidase): acts upstream of or within, IMP PMID:9308184

Genes annotated directly: involved in, IBA (27):
CAALFM_C401420WA, CIS301, CIS302, CIS303, CIS304, CIS308, CIS312, CSP1, CSP2, CWH43, ECM7, EVP1, FMP45, KRE62, KRE9, PGA5, PHR3, RBR3, SAP1, SAP2, SAP3, SAP4, SAP5, SAP6, SAP7,
SAP8, YPS7

Further genes annotated to more specific terms (10):
- ACF2 (Acf2p)
- CAALFM_C114060WA (17-beta-hydroxysteroid dehydrogenase-like protein)
- CDA2 (chitin deacetylase)
- ENG1 (endo-1,3(4)-beta-glucanase)
- HHF1 (histone)
- HHT21 (Hht21p)
- MDM10 (Mdm10p)
- MDM12
- MDM34 (ERMES complex subunit)
- MMM1
